MP:0008057 abnormal DNA replication
Mus musculus, Enrichr library MGI Mammalian Phenotype 2017

Set type: genes associated with a phenotype

Genes (15):
Brip1 Fen1 Lig1 Lmna Mcm8 Mcm9 Atr Ncoa4 Paxip1 Pura Rel Rtel1 Sdccag8 Sirt1 Trp53
